Organism: Homo sapiens
Source: Harmonizome dataset Pathway Commons Protein-Protein Interactions
Set type: interacting protein
Association: protein-protein associations from low-throughput or high-throughput protein-protein interaction data
Measurement: association by data aggregation

Genes (10):
ACTB, ACTC1, CEP164, DDB1, LATS1, NPHP1, RPGRIP1, RPGRIP1L, TUBB4B, UBC

Set: NPHP4
nephronophthisis 4. This gene encodes a protein involved in renal tubular development and function. This protein interacts with nephrocystin, and belongs to a multifunctional complex that is localized to actin- and microtubule-based structures. Mutations in this gene are associated with nephronophthisis type 4, a renal disease, and with Senior-Loken syndrome type 4, a combination of nephronophthisis and retinitis pigmentosa. Alternative splicing results in multiple transcript variants. [provided by RefSeq, Apr 2014] (NCBI Entrez Gene Database, 261734)
Link: http://www.ncbi.nlm.nih.gov/gene/261734
